# positive regulation of mast cell chemotaxis

Organism: Mus musculus
Source: Gene Ontology annotations
Aspect: biological process
Evidence codes: IBA biological aspect of ancestor; IEA electronic annotation; IMP mutant phenotype; ISO sequence orthology

Any process that increases the rate, frequency or extent of mast cell chemotaxis. Mast cell chemotaxis is the movement of a mast cell in response to an external stimulus.

Genes annotated directly (7):
- Ccl5 (C-C motif chemokine ligand 5): involved in, ISO
- Pgf (placental growth factor): involved in, IBA
- Swap70 (SWA-70 protein): involved in, IMP PMID:15542837
- Vegfa (vascular endothelial growth factor A): involved in, IBA; ISO
- Vegfb (vascular endothelial growth factor B): involved in, IBA; ISO
- Vegfc (vascular endothelial growth factor C): involved in, IBA; IEA; ISO
- Vegfd (vascular endothelial growth factor D): involved in, IBA; IEA; ISO

Identifier: GO:0060754
Parent terms: is a positive regulation of leukocyte chemotaxis; is a regulation of mast cell chemotaxis
Regulates: positively regulates mast cell chemotaxis
